Structure: organism (part 12 of 16)
Species: Drosophila melanogaster
Database: Alliance of Genome Resources curated wild-type expression
Description: An individual member of the species Drosophila melanogaster.
Identifier: FBbt:00000001
Parent terms: is a multicellular structure
Child terms with annotated genes: tagma (6524); embryo (4362); larva (4989); prepupa (2); pupa (51); adult (6896); organ system (7126); male organism (1748); female organism (1141); midline (4)
Further genes annotated only to more specific terms: 4496

Genes expressed here, continued:
- l(3)87Df: (embryonic cycle 8, RNA in situ); (embryonic cycle 4, RNA in situ); 7 more
- GILT3: (embryonic stage 1, RNA in situ); (embryonic stage 4, RNA in situ); 10 more
- D12: (embryonic cycle 7, RNA in situ); (embryonic stage 2, RNA in situ); 16 more
- Pi4KIIalpha: (embryonic cycle 7, RNA in situ); (embryonic stage 3, RNA in situ); 7 more
- Scgdelta: (embryonic stage 5, RNA in situ) PMID:15161095
- CBP: (embryonic cycle 8, RNA in situ); (embryonic cycle 7, RNA in situ); 15 more
- Flo2: (embryonic stage 5, RNA in situ); (embryonic stage 6, RNA in situ); 10 more
- CG11857: (embryonic stage 2, RNA in situ); (embryonic cycle 3, RNA in situ); 20 more
- SMSr: (embryonic cycle 5, RNA in situ); (embryonic cycle 8, RNA in situ); 7 more
- nod: (embryonic stage 7, RNA in situ); (embryonic stage 1, RNA in situ); 11 more
- Vha100-1: (embryonic stage 3, RNA in situ); (embryonic stage 4, RNA in situ); 20 more
- CG4069: (embryonic stage 1, RNA in situ); (embryonic cycle 8, RNA in situ); 10 more
- sau: (embryonic stage 7, RNA in situ); (embryonic stage 3, RNA in situ); 20 more
- CG8892: (embryonic stage 5, RNA in situ); (embryonic cycle 6, RNA in situ); 14 more
- SMC1: (embryonic cycle 7, RNA in situ); (embryonic cycle 4, RNA in situ); 20 more
- wisp: (embryonic stage, RT-PCR) PMID:18430932; (embryonic cycle 8, RNA in situ); 25 more
- mri: (embryonic stage 3, RNA in situ) PMID:17486548; (embryonic cycle 6, RNA in situ); 74 more
- Nse1: (embryonic stage 5, RNA in situ); (embryonic cycle 5, RNA in situ); 10 more
- Tehao: (pharate adult stage, western) PMID:11881810; (prepupal stage P3, western) PMID:11881810; 41 more
- CG4338 (uncharacterized protein): (embryonic stage 16, RNA in situ); (embryonic stage 10, RNA in situ); 20 more
- Cog3: (embryonic cycle 7, RNA in situ); (embryonic stage 2, RNA in situ); 7 more
- CG5674: (embryonic cycle 7, RNA in situ); (embryonic cycle 8, RNA in situ); 7 more
- CG5087: (embryonic stage 1, RNA in situ); (embryonic cycle 4, RNA in situ); 9 more
- Rab35: (embryonic stage 5, RNA in situ); (embryonic cycle 7, RNA in situ); 10 more
- lqfR: (embryonic cycle 6, RNA in situ); (embryonic stage 4, RNA in situ); 21 more
- CG33502: (embryonic stage 15, RNA in situ); (embryonic stage 7, RNA in situ); 17 more
- Saf-B: (embryonic stage 3, RNA in situ) PMID:20422039; (pupal stage P6, RT-PCR) PMID:20422039; 75 more
- E(spl)m6-BFM: (embryonic stage 15, northern) PMID:16453817; (embryonic stage 13, northern) PMID:16453817; 1 more
- NKCC: (embryonic stage 2, RNA in situ) PMID:19828839; (blastoderm stage, RNA in situ) PMID:19828839; 12 more
- ZnT35C: (embryonic cycle 6, RNA in situ); (embryonic stage 2, RNA in situ); 7 more
- CG12118: (embryonic stage 1, RNA in situ); (embryonic cycle 5, RNA in situ); 10 more
- Sema1a: (embryonic stage 14, RNA in situ); (embryonic stage 5, RNA in situ); 20 more
- CycY (Cyclin Y): (embryonic cycle 7, RNA in situ); (embryonic stage 2, RNA in situ); 20 more
- wde: (embryonic stage 3, RNA in situ); (embryonic cycle 4, RNA in situ); 10 more
- vito: (embryonic cycle 8, RNA in situ); (embryonic cycle 5, RNA in situ); 7 more
- CG8814: (embryonic cycle 6, RNA in situ); (embryonic cycle 7, RNA in situ); 10 more
- zld: (embryonic stage 5, western) PMID:20599892; (embryonic cycle 6, immunohistochemistry) PMID:22028675; 54 more
- CG7071 (uncharacterized protein): (embryonic stage 14, RNA in situ); (embryonic stage 9, RNA in situ); 20 more
- cin (cinnamon): (embryonic cycle 5, RNA in situ); (embryonic stage 2, RNA in situ); 12 more
- CG10853 (uncharacterized protein): (embryonic stage 1, RNA in situ); (embryonic cycle 4, RNA in situ); 10 more
- CG4133: (embryonic stage 2, RNA in situ); (embryonic stage 10, RNA in situ); 14 more
- tko: (embryonic stage 2, RNA in situ); (embryonic stage 3, RNA in situ); 14 more
- CG42239 (uncharacterized protein): (embryonic stage 8, RNA in situ); (embryonic stage 5, RNA in situ); 20 more
- tal-2A: (embryonic stage 4, RNA in situ); (embryonic stage 5, RNA in situ); 1 more
- dpp: (embryonic stage 7, RNA in situ) PMID:8167377; (embryonic stage 5, RNA in situ) PMID:15385159; 10 more
- CG11695: (embryonic stage 6, RNA in situ); (embryonic cycle 6, RNA in situ); 20 more
- CSN5: (embryonic cycle 3, RNA in situ); (embryonic stage 7, RNA in situ); 14 more
- Spt: (embryonic stage 2, western) PMID:24244181; (embryonic stage 4, RNA in situ); 44 more
- csw (corkscrew): (embryonic stage 6, RNA in situ); (embryonic stage 3, RNA in situ); 54 more
- Eato: (embryonic cycle 3, RNA in situ); (embryonic stage 1, RNA in situ); 20 more
- Coq4: (embryonic stage 16, RNA in situ); (embryonic stage 14, RNA in situ); 20 more
- Snx21: (embryonic cycle 5, RNA in situ); (embryonic cycle 3, RNA in situ); 10 more
- GlcAT-P (Glucuronyltransferase P): (prepupal stage P4(i), RT-PCR) PMID:29499182; (embryonic stage 2, RNA in situ); 50 more
- Eogt: (extended germ band stage, RNA in situ) PMID:22158438; (embryonic cycle 7, RNA in situ); 44 more
- Dhrs4: (embryonic cycle 6, RNA in situ); (embryonic cycle 4, RNA in situ); 7 more
- Usp2: (embryonic stage 4, RNA in situ); (embryonic stage 6, RNA in situ); 10 more
- fkh: (embryonic stage 5, immunohistochemistry) PMID:2566386; (embryonic stage 5, protein expression) PMID:2566386; 10 more
- Sf3b5: (embryonic stage 15, RNA in situ); (embryonic stage 1, RNA in situ); 20 more
- amon (amontillado): (third instar - uncleared gut stage, western) PMID:19559693; (pupal stage P5(ii), western) PMID:19559693; 56 more
- CCT1: (embryonic stage 16, RNA in situ); (embryonic cycle 8, RNA in situ); 20 more
- Torsin: (embryonic stage 11, RNA in situ); (embryonic stage 12, RNA in situ); 17 more
- fra: (embryonic stage 9, RNA in situ); (embryonic cycle 5, RNA in situ); 20 more
- CycE: (embryonic cycle 6, immunohistochemistry) PMID:11784102; (embryonic cycle 4, RNA in situ); 32 more
- SerRS-m (Seryl-tRNA synthetase, mitochondrial): (embryonic cycle 6, RNA in situ); (embryonic stage 1, RNA in situ); 10 more
- e(y)3: (pupal stage P5(ii), northern) PMID:19556896; (third instar - cleared gut stage, northern) PMID:19556896; 63 more
- I-2: (embryonic stage 2, western) PMID:18689877; (embryonic stage 3, western) PMID:18689877; 30 more
- shn (schnurri): (embryonic cycle 6, RNA in situ); (embryonic stage 1, RNA in situ); 11 more
- AIMP1: (embryonic stage 5, RNA in situ); (embryonic stage 2, RNA in situ); 20 more
- CrebB: (embryonic stage 8, RNA in situ); (embryonic cycle 5, RNA in situ); 20 more
- mRNA-cap: (embryonic cycle 6, RNA in situ); (embryonic stage 7, RNA in situ); 12 more
- mAChR-A: (adult stage, RT-PCR) PMID:23604020; (embryonic stage, RT-PCR) PMID:23604020
- E(spl)m4-BFM: (prepupal stage, RT-PCR) PMID:19348652; (wandering third instar larval stage, RT-PCR) PMID:19348652; 1 more
- corn: (embryonic stage 8, RNA in situ); (embryonic cycle 8, immunohistochemistry) PMID:11707517; 25 more
- CG31759: (embryonic stage 1, RNA in situ); (embryonic cycle 7, RNA in situ); 7 more
- Dpm2: (embryonic stage 6, RNA in situ); (embryonic cycle 4, RNA in situ); 16 more
- GM130: (embryonic stage 3, RNA in situ); (embryonic stage 1, RNA in situ); 12 more
- Letm1: (embryonic cycle 8, RNA in situ); (embryonic stage 7, RNA in situ); 16 more
- eEF1alpha2: (pupal stage, dot blot) PMID:16593598
- Ipk1 (Inositol phosphate kinase 1): (embryonic stage 6, RNA in situ); (embryonic cycle 5, RNA in situ); 10 more
- Gcn2: (embryonic stage 5, RNA in situ); (embryonic stage 4, RNA in situ); 11 more
- SsRbeta: (embryonic cycle 8, RNA in situ); (embryonic stage 3, RNA in situ); 20 more
- Nhe3: (embryonic stage 5, RNA in situ); (embryonic stage 1, RNA in situ); 10 more
- Adck1: (embryonic cycle 3, RNA in situ); (embryonic stage 3, RNA in situ); 7 more
- QC: (embryonic cycle 3, RNA in situ); (embryonic stage 3, RNA in situ); 10 more
- PIG-U: (embryonic stage 2, RNA in situ); (embryonic cycle 8, RNA in situ); 7 more
- CG14309: (embryonic cycle 4, RNA in situ); (embryonic stage 9, RNA in situ); 20 more
- l(3)72Dn: (embryonic cycle 5, RNA in situ); (embryonic cycle 3, RNA in situ); 10 more
- Fkbp12: (embryonic cycle 7, RNA in situ); (embryonic stage 1, RNA in situ); 22 more
- Cul1: (embryonic stage 9, RNA in situ) PMID:10952875; (embryonic stage 7, RNA in situ); 92 more
- phol: (embryonic stage 11, RNA in situ); (embryonic cycle 6, RNA in situ); 20 more
- CG7381: (embryonic cycle 7, RNA in situ); (embryonic cycle 6, RNA in situ); 10 more
- CG10068: (embryonic stage 1, RNA in situ); (embryonic cycle 6, RNA in situ); 7 more
- Parp1: (embryonic stage, northern) PMID:9565614; (embryonic cycle 8, RNA in situ); 17 more
- ECSIT: (embryonic stage 6, RNA in situ); (embryonic stage 12, RNA in situ); 16 more
- fu: (embryonic stage 9, RNA in situ) PMID:8155575; (embryonic cycle 7, RNA in situ) PMID:8155575; 34 more
- Nup205: (embryonic stage 16, in situ reporter) PMID:9215645
- fru: (embryonic stage 14, RNA in situ); (embryonic stage 10, RNA in situ); 20 more
- CG9107: (embryonic stage 11, RNA in situ); (embryonic cycle 3, RNA in situ); 16 more
- mu2: (embryonic cycle 8, RNA in situ) PMID:10388821
- B52: (embryonic stage 13, RNA in situ); (embryonic stage 3, RNA in situ); 20 more
- TP53INP: (embryonic stage 16, RNA in situ); (embryonic stage 13, RNA in situ); 13 more
- brk: (embryonic stage 2, RNA in situ); (embryonic stage 1, RNA in situ); 8 more
- yellow-e: (embryonic cycle 6, RNA in situ); (embryonic cycle 8, RNA in situ); 10 more
- CG10803: (embryonic stage 15, RNA in situ); (embryonic cycle 5, RNA in situ); 20 more
- fusl: (embryonic cycle 7, RNA in situ); (embryonic cycle 3, RNA in situ); 7 more
- meng: (adult stage, in situ reporter) PMID:29473541; (third instar larval stage, in situ reporter) PMID:29473541
- hob: (embryonic stage 3, RNA in situ); (embryonic cycle 4, RNA in situ); 11 more
- Su(var)3-7: (embryonic cycle 8, RNA in situ); (embryonic stage 5, RNA in situ); 18 more
- mir-31a: (embryonic stage 10, RNA in situ) PMID:16330759
- trp: (pharate adult stage P9, RNA in situ) PMID:3933112
- lab: (embryonic stage 6, RNA in situ); (embryonic stage 4, RNA in situ); 1 more
- CG3281: (embryonic stage 1, RNA in situ); (embryonic cycle 7, RNA in situ); 7 more
- CG14613: (embryonic cycle 5, RNA in situ); (embryonic cycle 6, RNA in situ); 7 more
- comm: (embryonic stage 9, RNA in situ) PMID:8785048; (embryonic stage 10, RNA in situ) PMID:8785048; 17 more
- Hr38: (embryonic stage, in situ reporter)
- CG9106: (embryonic cycle 7, RNA in situ); (embryonic cycle 5, RNA in situ); 7 more
- ACC: (adult stage, RT-PCR) PMID:30554999
- RpL5: (embryonic stage 15, RNA in situ); (embryonic cycle 7, RNA in situ); 20 more
- CG9706: (embryonic cycle 8, RNA in situ); (embryonic stage 2, RNA in situ); 7 more
- cathD: (embryonic cycle 7, RNA in situ); (embryonic stage 13, RNA in situ); 20 more
- Hmgcr: (embryonic cycle 3, RNA in situ); (embryonic stage 3, RNA in situ); 7 more
- Buffy: (pupal stage P5, RT-PCR) PMID:10801447; (P-stage, RT-PCR) PMID:10801447; 42 more
- bif: (embryonic stage 2, RNA in situ); (embryonic cycle 7, RNA in situ); 12 more
- CG9010: (embryonic cycle 3, RNA in situ); (embryonic cycle 4, RNA in situ); 10 more
- CG3085: (embryonic cycle 6, RNA in situ); (embryonic cycle 3, RNA in situ); 7 more
- E5 (E5): (embryonic cycle 7, RNA in situ); (embryonic cycle 4, RNA in situ); 10 more
- RpL22: (embryonic cycle 3, RNA in situ); (embryonic stage 2, RNA in situ); 20 more
- dpy: (pupal stage, RT-PCR) PMID:18725942; (third instar larval stage, RT-PCR) PMID:18725942; 3 more
- Hs2st: (embryonic stage 5, RNA in situ); (embryonic stage 1, RNA in situ); 13 more
- eve: (embryonic stage 10, RNA in situ); (embryonic stage 3, northern) PMID:2877745; 45 more
- Dlip1: (embryonic stage 9, RNA in situ); (embryonic stage 6, RNA in situ); 14 more
- CycA: (embryonic stage 3, western) PMID:2564316; (embryonic cycle 4, RNA in situ); 44 more
- Npc1a: (P-stage, northern) PMID:16079224; (embryonic cycle 8, RNA in situ) PMID:16079224; 71 more
- CG32298: (embryonic cycle 5, RNA in situ); (embryonic stage 3, RNA in situ); 10 more
- CG2061 (uncharacterized protein): (embryonic stage 4, RNA in situ); (embryonic stage 1, RNA in situ); 10 more
- Cyp4aa1: (embryonic stage 1, RNA in situ) PMID:19289821; (embryonic stage 2, RNA in situ) PMID:19289821
- Irbp: (embryonic cycle 4, RNA in situ); (embryonic cycle 5, RNA in situ); 14 more
- ORMDL: (embryonic cycle 8, RNA in situ); (embryonic cycle 3, RNA in situ); 10 more
- Polr2B: (embryonic cycle 8, RNA in situ); (embryonic cycle 6, RNA in situ); 16 more
- Dic3: (pupal stage, RT-PCR) PMID:21130726
- escl: (pharate adult stage P15(i), western) PMID:18048023; (third instar larval stage L1, western) PMID:18048023; 42 more
- CG7518: (embryonic stage 12, RNA in situ); (embryonic stage 6, RNA in situ); 20 more
- CG3529 (uncharacterized protein): (embryonic cycle 5, RNA in situ); (embryonic cycle 3, RNA in situ); 7 more
- Reg-15: (embryonic stage 17, northern) PMID:8749395
- inv: (embryonic cycle 5, RNA in situ); (embryonic stage 2, RNA in situ); 16 more
- Socs44A: (embryonic stage 4, RNA in situ); (embryonic cycle 3, RNA in situ); 10 more
- zpg (zero population growth): (embryonic cycle 4, RNA in situ); (embryonic stage 2, RNA in situ); 10 more
- gcl: (embryonic stage 4, RNA in situ) PMID:10727854; (embryonic cycle 7, RNA in situ); 28 more
- CG3356: (embryonic stage 13, RNA in situ); (embryonic stage 14, RNA in situ); 17 more
- Ptpmeg: (embryonic stage 4, RNA in situ); (embryonic stage 6, RNA in situ); 20 more
- CG13784: (embryonic stage 6, RNA in situ); (embryonic cycle 6, RNA in situ); 10 more
- CG3032: (embryonic stage 2, RNA in situ); (embryonic cycle 7, RNA in situ); 7 more
- CG7215: (embryonic stage 13, RNA in situ); (embryonic stage 11, RNA in situ); 13 more
- St4: (embryonic stage 13, RNA in situ) PMID:23865965
- NUCB1: (embryonic stage 3, RNA in situ) PMID:10446275; (embryonic stage 6, immunohistochemistry) PMID:10446275; 42 more
- ZAP3 (ZAP3): (embryonic stage 8, RNA in situ); (embryonic stage 3, RNA in situ); 12 more
- Akr1B: (embryonic stage 6, RNA in situ); (embryonic stage 5, RNA in situ); 10 more
- Sgt: (embryonic stage 1, RNA in situ); (embryonic stage 15, RNA in situ); 20 more
- CG14355: (embryonic cycle 7, RNA in situ); (embryonic cycle 5, RNA in situ); 7 more
- red: (embryonic cycle 4, RNA in situ); (embryonic cycle 8, RNA in situ); 7 more
- Prosbeta2: (embryonic stage 15, RNA in situ); (embryonic stage 5, RNA in situ); 20 more
- HDAC4: (embryonic stage 10, RNA in situ) PMID:12481296; (pharate adult stage P11(i), northern) PMID:12481296; 53 more
- croc: (embryonic stage 5, immunohistochemistry) PMID:7489720; (embryonic stage 6, immunohistochemistry) PMID:7489720; 6 more
- CSN8: (embryonic stage 5, RNA in situ); (embryonic cycle 5, RNA in situ); 32 more
- rb: (embryonic stage 5, RNA in situ); (embryonic cycle 4, RNA in situ); 20 more
- CG31098: (embryonic cycle 3, RNA in situ); (embryonic stage 1, RNA in situ); 7 more
- Alg12: (embryonic cycle 8, RNA in situ); (embryonic stage 1, RNA in situ); 10 more
- crim: (embryonic cycle 4, RNA in situ); (embryonic stage 3, RNA in situ); 7 more
- mRpL12: (embryonic cycle 4, RNA in situ); (embryonic cycle 6, RNA in situ); 7 more
- apt: (embryonic stage 17, northern) PMID:9310327; (embryonic stage 7, immunohistochemistry) PMID:9384592; 53 more
- Rab19: (embryonic stage 12, RNA in situ); (embryonic stage 3, RNA in situ); 18 more
- lilli (lilliputian): (embryonic stage 3, RNA in situ); (embryonic cycle 5, RNA in situ); 11 more
- flfl: (embryonic cycle 7, RNA in situ); (embryonic stage 4, RNA in situ); 12 more
- CG4617: (embryonic cycle 6, RNA in situ); (embryonic stage 3, RNA in situ); 10 more
- mal: (embryonic cycle 7, RNA in situ); (embryonic stage 5, RNA in situ); 10 more
- trk: (embryonic cycle 9, RNA in situ) PMID:7590233; (embryonic cycle 7, RNA in situ) PMID:7590233; 10 more
- lncRNA:CR46474: (embryonic stage 9, RNA in situ) PMID:30393032
- CG12713: (embryonic stage 4, RNA in situ); (embryonic cycle 8, RNA in situ); 10 more
- CG44774: (embryonic stage 5, RNA in situ); (embryonic stage 13, RNA in situ); 20 more
- Rab39: (embryonic stage 6, RNA in situ); (embryonic stage 11, RNA in situ); 20 more
- skd: (embryonic stage 4, RNA in situ); (embryonic stage 6, RNA in situ); 11 more
- mthl5: (embryonic stage 8, RNA in situ); (embryonic cycle 8, RNA in situ); 20 more
- CG12316: (embryonic cycle 3, RNA in situ); (embryonic stage 13, RNA in situ); 20 more
- ATPsyngamma: (embryonic stage 12, RNA in situ); (embryonic stage 1, RNA in situ); 20 more
- iPLA2-VIA: (embryonic stage 7, RNA in situ); (embryonic cycle 4, RNA in situ); 20 more
- CG17202: (embryonic stage 3, RNA in situ); (embryonic cycle 8, RNA in situ); 10 more
- phtf (phtf): (embryonic cycle 7, RNA in situ); (embryonic cycle 5, RNA in situ); 10 more
- alpha-Est8: (pupal stage P5(ii), northern) PMID:12974951; (pharate adult stage P12(i), northern) PMID:12974951; 23 more
- TTLL5: (embryonic stage 2, RNA in situ); (embryonic stage 10, RNA in situ); 16 more
- galectin: (embryonic stage 3, RNA in situ); (embryonic stage 5, RNA in situ) PMID:11809773; 8 more
- wdp: (adult stage, northern) PMID:11804792; (third instar larval stage, northern) PMID:11804792; 1 more
- dop: (embryonic stage 16, RNA in situ); (embryonic cycle 5, RNA in situ); 20 more
- CG6163: (embryonic cycle 4, RNA in situ); (embryonic cycle 5, RNA in situ); 10 more
- CG3045 (uncharacterized protein): (embryonic cycle 8, RNA in situ); (embryonic stage 1, RNA in situ); 10 more
- Brca2: (embryonic stage 3, RNA in situ); (embryonic cycle 3, RNA in situ); 7 more
- Prosalpha3 (Proteasome alpha3 subunit): (embryonic stage 9, RNA in situ); (third instar larval stage, in situ reporter) PMID:12421421; 22 more
- CG12128: (embryonic cycle 8, RNA in situ); (embryonic stage 3, RNA in situ); 10 more
- Cpr65Ax2: (embryonic stage 14, RNA in situ); (embryonic cycle 4, RNA in situ); 20 more
- Polr2G (RNA polymerase II subunit G): (embryonic stage 14, RNA in situ); (embryonic cycle 4, RNA in situ); 20 more
- Det: (embryonic stage 3, RNA in situ) PMID:10764741; (embryonic stage 4, RNA in situ); 55 more
- BCAS2 (BCAS2): (embryonic stage 3, RNA in situ); (embryonic stage 4, RNA in situ); 10 more
- Hug: (embryonic cycle 6, RNA in situ); (embryonic cycle 5, RNA in situ); 7 more
- RhoL: (embryonic stage 15, northern) PMID:9197407; (embryonic stage 12, northern) PMID:9197407; 5 more
- CG43367: (embryonic stage 10, RNA in situ); (embryonic stage 1, RNA in situ); 20 more
- Gip: (embryonic stage 4, RNA in situ); (embryonic stage 5, RNA in situ); 10 more
- CG4594: (embryonic cycle 4, RNA in situ); (embryonic cycle 6, RNA in situ); 7 more
- l(2)k09848 (lethal (2) k09848): (embryonic cycle 8, RNA in situ); (embryonic stage 3, RNA in situ); 14 more
- Fhos: (embryonic cycle 5, RNA in situ); (prepupal stage P3, northern) PMID:22422652; 18 more
- JhI-21: (embryonic cycle 6, RNA in situ); (embryonic stage 4, RNA in situ); 10 more
- RpL34a: (embryonic stage 1, RNA in situ); (embryonic cycle 8, RNA in situ); 20 more
- CG10126: (embryonic stage 1, RNA in situ); (embryonic stage 2, RNA in situ); 7 more
- Kaz1-ORFB: (embryonic stage 17, northern) PMID:10542076; (pharate adult stage P12, RT-PCR) PMID:10542076; 103 more
- capt: (embryonic cycle 5, RNA in situ); (embryonic cycle 3, RNA in situ); 26 more
- CG6665: (embryonic stage 13, RNA in situ); (embryonic cycle 8, RNA in situ); 20 more
- Fs(2)Ket (Female sterile (2) Ketel): (embryonic stage 4, immunohistochemistry) PMID:11102382; (pharate adult stage P15, western) PMID:11102382; 53 more
- CG13295: (embryonic stage 16, RNA in situ); (embryonic stage 10, RNA in situ); 20 more
- Cyp6a13: (embryonic stage 1, RNA in situ) PMID:19289821; (embryonic stage 2, RNA in situ) PMID:19289821
- Rpt5: (embryonic stage 9, RNA in situ); (embryonic cycle 8, RNA in situ); 20 more
- stc: (embryonic stage 4, RNA in situ); (embryonic stage 6, RNA in situ); 20 more
- Mad1: (embryonic cycle 7, RNA in situ); (embryonic cycle 4, RNA in situ); 20 more
- ben: (embryonic stage 4, RNA in situ); (embryonic stage 8, RNA in situ); 20 more
- CG10341: (embryonic stage 5, RNA in situ); (embryonic stage 9, RNA in situ); 14 more
- kipf: (embryonic stage 2, RNA in situ); (embryonic cycle 5, RNA in situ); 10 more
- HHEX: (embryonic stage 6, RNA in situ); (embryonic cycle 8, RNA in situ); 10 more
- CHOp24: (embryonic stage 12, RNA in situ); (embryonic stage 5, RNA in situ); 20 more
- cav: (embryonic stage 7, RNA in situ); (embryonic stage 8, RNA in situ); 14 more
- CG2909: (embryonic stage 5, RNA in situ); (embryonic stage 3, RNA in situ); 18 more
- Sod1: (embryonic stage 14, RNA in situ); (early third instar larval stage, RT-PCR) PMID:15019982; 71 more
- Cyp6d5: (embryonic stage 5, RNA in situ); (embryonic stage 1, RNA in situ) PMID:19289821; 3 more
- CG15312: (embryonic stage 2, RNA in situ); (embryonic cycle 6, RNA in situ); 10 more
- Orc2: (embryonic stage 4, RNA in situ); (embryonic cycle 8, RNA in situ); 10 more
- Polr2C: (embryonic cycle 7, RNA in situ); (embryonic stage 8, RNA in situ); 12 more
- CG32409 (uncharacterized protein): (embryonic cycle 5, RNA in situ); (embryonic stage 1, RNA in situ); 7 more
- mas: (embryonic stage 5, RNA in situ); (embryonic stage 4, RNA in situ); 1 more
- Coa7: (embryonic stage 4, RNA in situ); (embryonic stage 13, RNA in situ); 20 more
- sw: (embryonic stage 12, RNA in situ); (embryonic stage 6, RNA in situ); 20 more
- abd-A: (embryonic stage 9, RNA in situ); (embryonic cycle 7, RNA in situ); 11 more
- c11.1: (embryonic cycle 6, RNA in situ); (embryonic cycle 3, RNA in situ); 7 more
- RabX1: (embryonic stage 4, RNA in situ); (embryonic stage 5, RNA in situ); 1 more
- CG6325: (embryonic cycle 7, RNA in situ); (embryonic stage 6, RNA in situ); 10 more
- CG7239 (uncharacterized protein): (embryonic stage 5, RNA in situ); (embryonic stage 8, RNA in situ); 16 more
- CG33228: (embryonic cycle 6, RNA in situ); (embryonic stage 10, RNA in situ); 14 more
- oxt: (embryonic stage 3, RNA in situ); (embryonic stage 7, RNA in situ); 20 more
- CG4278: (embryonic stage 2, northern) PMID:1423618; (embryonic cycle 5, RNA in situ); 21 more
- Mettl4 (Methyltransferase like 4): (embryonic cycle 5, RNA in situ); (embryonic stage 4, RNA in situ); 10 more
- Ets97D: (embryonic stage 1, RNA in situ); (pupal stage, northern) PMID:1577186; 59 more
- vir-1: (embryonic cycle 6, RNA in situ); (embryonic cycle 7, RNA in situ); 7 more
- Fgop2: (embryonic cycle 5, RNA in situ); (embryonic stage 6, RNA in situ); 20 more
- l(3)04053 (lethal (3) 04053): (embryonic cycle 3, RNA in situ); (embryonic stage 12, RNA in situ); 20 more
- l(1)G0289: (embryonic stage 7, RNA in situ); (embryonic stage 5, RNA in situ); 14 more
- CG12016: (embryonic cycle 5, RNA in situ); (embryonic cycle 4, RNA in situ); 16 more
- Mrtf: (embryonic cycle 7, RNA in situ); (embryonic stage 6, RNA in situ); 20 more
- CG12477: (adult stage, RT-PCR) PMID:31978041; (pupal stage, RT-PCR) PMID:31978041
- spi: (embryonic stage 6, RNA in situ); (embryonic stage 9, RNA in situ); 20 more
- btd: (embryonic cycle 12, RNA in situ) PMID:8259212; (embryonic stage 6, RNA in situ) PMID:20353601; 15 more
- Bcs1: (embryonic stage 6, RNA in situ); (embryonic stage 1, RNA in situ); 12 more
- vir: (embryonic cycle 8, northern) PMID:11156988; (embryonic cycle 9, northern) PMID:11156988; 29 more
- CG1671: (embryonic cycle 7, RNA in situ); (embryonic cycle 4, RNA in situ); 7 more
- Idi (Isopentenyl-diphosphate delta isomerase): (embryonic cycle 3, RNA in situ); (embryonic stage 2, RNA in situ); 10 more
- mth: (embryonic stage 12, RNA in situ); (embryonic stage 7, RNA in situ); 20 more
- BckdhA: (embryonic cycle 4, RNA in situ); (embryonic cycle 3, RNA in situ); 10 more
- CG17658: (embryonic cycle 4, RNA in situ); (embryonic stage 4, RNA in situ); 10 more
- CG32452: (embryonic stage 1, RNA in situ); (embryonic cycle 3, RNA in situ); 14 more
- Exd2: (embryonic cycle 3, RNA in situ); (embryonic stage 2, RNA in situ); 7 more
- Hnf4: (embryonic stage 8, RNA in situ); (embryonic stage 6, RNA in situ); 21 more
- CG1172: (embryonic cycle 5, RNA in situ); (embryonic stage 8, RNA in situ); 16 more
- Prosbeta6: (embryonic cycle 5, RNA in situ); (embryonic stage 11, RNA in situ); 20 more
- drn: (embryonic cycle 8, RNA in situ); (embryonic cycle 7, RNA in situ); 7 more
- D2hgdh: (embryonic cycle 7, RNA in situ); (embryonic stage 6, RNA in situ); 10 more
- Ntf-2: (embryonic stage 11, RNA in situ); (first instar larval stage, northern) PMID:11943764; 63 more
- eIF3h: (embryonic cycle 8, RNA in situ); (embryonic stage 9, RNA in situ); 20 more
- daw: (embryonic stage 1, RNA in situ) PMID:18820452; (embryonic cycle 4, RNA in situ) PMID:18820452; 9 more
- Klp68D: (embryonic cycle 3, RNA in situ); (embryonic cycle 8, RNA in situ); 10 more
- kin17: (embryonic stage 11, RNA in situ); (embryonic stage 6, RNA in situ); 20 more
- htk: (embryonic stage 5, RNA in situ); (embryonic cycle 7, RNA in situ); 10 more
- wupA: (dorsal closure stage, RT-PCR) PMID:14718563; (early extended germ band stage, RT-PCR) PMID:14718563; 17 more
- Apt1: (embryonic cycle 6, RNA in situ) PMID:18719403; (embryonic cycle 3, RNA in situ) PMID:18719403; 32 more
- Nek2 (Nek2): (embryonic cycle 5, RNA in situ); (embryonic stage 6, RNA in situ); 10 more
- Rsf1: (embryonic stage 5, RNA in situ); (embryonic stage 2, RNA in situ); 20 more
- ctrip: (embryonic stage 2, RNA in situ); (embryonic stage 15, RNA in situ); 20 more
- slam: (embryonic cycle 14, RNA in situ) PMID:23290555; (embryonic stage 4, RT-PCR) PMID:29206227; 3 more
- Sarm (Sterile alpha and Armadillo motif): (embryonic stage 8, RNA in situ); (embryonic stage 9, RNA in situ); 20 more
- Spc105R: (embryonic stage 4, RNA in situ); (embryonic stage 5, RNA in situ); 10 more
- ArgRS (Arginyl-tRNA synthetase): (embryonic cycle 3, RNA in situ); (embryonic stage 10, RNA in situ); 10 more
- Tbc1d22: (embryonic cycle 3, RNA in situ); (embryonic stage 3, RNA in situ); 10 more
- Paip1: (embryonic stage 3, RNA in situ); (embryonic cycle 3, RNA in situ); 20 more
- Nup93-2: (embryonic stage 14, RNA in situ); (embryonic stage 1, RNA in situ); 20 more
- Dd (Dullard): (embryonic cycle 3, RNA in situ); (embryonic stage 6, RNA in situ); 10 more
- Cyp18a1: (embryonic stage 2, RNA in situ) PMID:19289821; (embryonic stage 1, RNA in situ) PMID:19289821
- CG11927: (embryonic cycle 5, RNA in situ); (embryonic stage 5, RNA in situ); 20 more
- cno: (pharate adult stage P10, western) PMID:10639730; (prepupal stage P4(i), western) PMID:10639730; 43 more
- Spec2: (embryonic stage 5, RNA in situ); (embryonic cycle 6, RNA in situ); 10 more
- CG5068: (embryonic cycle 3, RNA in situ); (embryonic cycle 8, RNA in situ); 7 more
- ct: (embryonic stage 13, RNA in situ); (embryonic stage 15, RNA in situ); 2 more
- CG10395: (embryonic cycle 6, RNA in situ); (embryonic stage 1, RNA in situ); 7 more
- alphaTub85E: (embryonic cycle 7, RNA in situ); (embryonic stage 13, RNA in situ); 20 more
- CG8366: (embryonic cycle 4, RNA in situ); (embryonic stage 16, RNA in situ); 17 more
- Ilp4: (embryonic stage 1, RT-PCR) PMID:20059956
- Naprt: (embryonic stage 3, RNA in situ); (embryonic cycle 8, RNA in situ); 7 more
- Msp300: (embryonic stage, RT-PCR) PMID:18820482
- EloA: (embryonic stage 1, RNA in situ); (embryonic stage 9, RNA in situ); 20 more
- Smg6 (Smg6): (embryonic stage 13, RNA in situ); (embryonic stage 11, RNA in situ); 20 more
- P32: (embryonic stage 2, RNA in situ); (embryonic stage 4, RNA in situ); 10 more
- Neos: (embryonic cycle 6, RNA in situ); (embryonic stage 1, RNA in situ); 7 more
- rpr: (embryonic stage 6, RNA in situ) PMID:12711543; (embryonic stage 5, RNA in situ) PMID:12711543; 1 more
- tzn: (embryonic stage 16, RNA in situ); (embryonic stage 6, RNA in situ); 20 more
- Vps29 (Vacuolar protein sorting 29): (embryonic stage 5, RNA in situ); (embryonic stage 16, RNA in situ); 20 more
- Kdm5: (embryonic stage 10, RNA in situ); (embryonic stage 7, RNA in situ); 16 more
- yl: (embryonic stage 6, RNA in situ); (embryonic stage 5, RNA in situ); 10 more
- CG42727: (embryonic stage 2, RNA in situ); (embryonic stage 1, RNA in situ); 20 more
- spas: (embryonic stage 1, RNA in situ) PMID:12908108; (embryonic cycle 9, RNA in situ) PMID:12908108; 9 more
- Leash: (embryonic stage 6, RNA in situ); (embryonic stage 4, RNA in situ); 20 more
- Idh (Isocitrate dehydrogenase): (embryonic stage 3, RNA in situ); (embryonic stage 5, RNA in situ); 10 more
- Kots: (embryonic cycle 3, RNA in situ); (embryonic stage 1, RNA in situ); 10 more
- CG11400: (embryonic cycle 7, RNA in situ); (embryonic cycle 8, RNA in situ); 7 more
- CG9346: (embryonic stage 4, RNA in situ); (embryonic stage 16, RNA in situ); 20 more
- vsg: (embryonic stage 2, RNA in situ); (embryonic cycle 8, RNA in situ); 10 more
- conu: (embryonic stage 14, RNA in situ); (embryonic stage 1, RNA in situ); 20 more
- meigo: (embryonic stage 6, RNA in situ); (embryonic stage 11, RNA in situ); 16 more
- Cpr56F: (embryonic stage 6, RNA in situ); (embryonic stage 3, RNA in situ); 14 more
- Tailor: (embryonic stage 6, RNA in situ); (embryonic cycle 5, RNA in situ); 14 more
- Sap-r: (embryonic stage 11, RNA in situ); (embryonic stage 14, RNA in situ); 20 more
- SmydA-1: (embryonic cycle 8, RNA in situ); (embryonic cycle 6, RNA in situ); 7 more
- wb: (embryonic stage 3, RNA in situ) PMID:10189378; (embryonic cycle 7, RNA in situ) PMID:10189378; 13 more
- Pef: (embryonic stage 12, RNA in situ); (embryonic stage 10, RNA in situ); 20 more
- SF2: (embryonic stage 10, RNA in situ); (embryonic stage 12, RNA in situ); 20 more
- scat: (embryonic stage 16, RNA in situ); (embryonic stage 6, RNA in situ); 20 more
- ush: (embryonic stage 5, RNA in situ) PMID:26896327
- CG40228: (embryonic cycle 7, RNA in situ); (embryonic stage 2, RNA in situ); 7 more
- CG2247 (uncharacterized protein): (embryonic cycle 5, RNA in situ); (embryonic stage 3, RNA in situ); 10 more
- Pi3K59F: (embryonic cycle 7, RNA in situ); (embryonic stage 2, RNA in situ); 16 more
- Bmcp: (embryonic cycle 5, RNA in situ); (embryonic stage 3, RNA in situ); 7 more
- alien: (embryonic stage 8, RNA in situ); (embryonic stage 3, RNA in situ); 14 more
- GCS2beta: (embryonic stage 13, RNA in situ); (embryonic stage 16, RNA in situ); 13 more
- upSET: (embryonic cycle 4, RNA in situ); (embryonic stage 8, RNA in situ); 20 more
- hng1: (embryonic cycle 4, RNA in situ); (embryonic stage 6, RNA in situ); 16 more
- Atg5: (embryonic stage 6, RNA in situ); (embryonic cycle 8, RNA in situ); 10 more
- Dph3: (embryonic cycle 8, RNA in situ); (embryonic cycle 6, RNA in situ); 10 more
- Gld2: (larval stage, RT-PCR) PMID:21427144; (pupal stage, RT-PCR) PMID:21427144; 1 more
- CG3176: (embryonic cycle 3, RNA in situ); (embryonic cycle 5, RNA in situ); 7 more
- CG3104: (embryonic stage 3, RNA in situ); (embryonic stage 2, RNA in situ); 7 more
- CG15269: (embryonic cycle 6, RNA in situ); (embryonic cycle 5, RNA in situ); 10 more
